Organism: Caenorhabditis elegans
Source: WormEnrichr library RNAi Phenotypes WormBase 2018
Set type: genes associated with a phenotype

Genes (29):
arp-6, C08B11.9, cfim-1, cfp-1, cth-2, dcr-1, drh-1, ekl-1, gld-1, gtbp-1, hda-3, his-24, hpl-2, K08F4.3, M03C11.3, mes-4, mrg-1, mut-15, mut-16, mut-7, rnp-2, slc-25A42, sumv-2, tceb-3, tcer-1,
usp-48, ZK1127.3, ZK1127.4, ZK1127.6

Gene list: germline transgene silencing variant WBPhenotype:0001594
